# cyclin-dependent protein serine/threonine kinase activity

Organism: Candida parapsilosis CDC317
Source: Gene Ontology annotations
Aspect: molecular function
Evidence codes: IEA electronic annotation

Cyclin-dependent catalysis of the reactions: ATP + protein serine = ADP + protein serine phosphate, and ATP + protein threonine = ADP + protein threonine phosphate.

Genes annotated directly (1):
- CPAR2_207040 (TFIIH complex serine/threonine-protein kinase subunit): enables, IEA

Identifier: GO:0004693
Synonyms: CDK activity; CDK, catalytic subunit activity; cyclin-dependent protein kinase, intrinsic catalyst activity
Parent terms: is a protein serine/threonine kinase activity; is a cyclin-dependent protein kinase activity
